GO term: VCB complex
Species: Xenopus tropicalis
Database: Gene Ontology annotations
Description: A protein complex that possesses ubiquitin ligase activity; the complex is usually pentameric; for example, in mammals the subunits are pVHL, elongin B, elongin C, cullin-2 (Cul2), and Rbx1.
Identifier: GO:0030891
Synonyms: pVHL-elongin C-elongin B complex; VHL complex; von Hippel-Lindau tumor suppressor complex
Parent terms: is a cytoplasmic ubiquitin ligase complex
Aspect: cellular component
Evidence codes: IBA biological aspect of ancestor; IEA electronic annotation

Genes annotated directly (1):
- elob (elongin B): part of, IEA; IBA
